# TG(20:5(5Z,8Z,11Z,14Z,17Z)/18:3(9Z,12Z,15Z)/22:5(7Z,10Z,13Z,16Z,19Z))[iso6]

Organism: Homo sapiens
Source: Harmonizome dataset HMDB Metabolites of Enzymes
Set type: metabolite
Association: protein-metabolite associations by manual literature curation
Measurement: association by literature curation

Genes (26):
- APOC2 (apolipoprotein C2)
- CEL (carboxyl ester lipase)
- CES1 (carboxylesterase 1)
- DGAT1 (diacylglycerol O-acyltransferase 1)
- DGAT2 (diacylglycerol O-acyltransferase 2)
- GPAT3 (glycerol-3-phosphate acyltransferase 3)
- LIPC (lipase C, hepatic type)
- LIPE (lipase E, hormone sensitive type)
- LIPF (lipase F, gastric type)
- LIPG (lipase G, endothelial type)
- LPL (lipoprotein lipase)
- MGLL (monoglyceride lipase)
- MOGAT1 (monoacylglycerol O-acyltransferase 1)
- MOGAT2 (monoacylglycerol O-acyltransferase 2)
- MOGAT3 (monoacylglycerol O-acyltransferase 3)
- MTTP (microsomal triglyceride transfer protein)
- P4HB (prolyl 4-hydroxylase subunit beta)
- PLB1 (phospholipase B1)
- PLIN4 (perilipin 4)
- PNLIP (pancreatic lipase)
- PNLIPRP1 (pancreatic lipase related protein 1)
- PNLIPRP2 (pancreatic lipase related protein 2 (gene/pseudogene))
- PNLIPRP3 (pancreatic lipase related protein 3)
- PNPLA2 (patatin like domain 2, triacylglycerol lipase)
- PNPLA3 (patatin like domain 3, 1-acylglycerol-3-phosphate O-acyltransferase)
- PNPLA4 (patatin like domain 4, phospholipase and triacylglycerol lipase)

Link: http://www.hmdb.ca/metabolites/HMDB10540
